microRNA set: Isl1
Species: Mus musculus
Database: miEAA, TransmiR Transcription factors precursor

microRNAs (113):
- mmu-mir-101a
- mmu-mir-101c
- mmu-mir-106a
- mmu-mir-12182
- mmu-mir-12191
- mmu-mir-12201
- mmu-mir-124-1
- mmu-mir-124-2
- mmu-mir-124b
- mmu-mir-130c
- mmu-mir-137
- mmu-mir-1895
- mmu-mir-18b
- mmu-mir-1906-1
- mmu-mir-1929
- mmu-mir-1933
- mmu-mir-1942
- mmu-mir-1945
- mmu-mir-1948
- mmu-mir-1960
- mmu-mir-1970b
- mmu-mir-19b-2
- mmu-mir-20b
- mmu-mir-218-1
- mmu-mir-218-2
- mmu-mir-22
- mmu-mir-26b
- mmu-mir-301a
- mmu-mir-302a
- mmu-mir-302b
- mmu-mir-302c
- mmu-mir-302d
- mmu-mir-3059
- mmu-mir-3075
- mmu-mir-3078
- mmu-mir-3084-1
- mmu-mir-3095
- mmu-mir-30c-1
- mmu-mir-30e
- mmu-mir-3108
- mmu-mir-33
- mmu-mir-330
- mmu-mir-335
- mmu-mir-3473b
- mmu-mir-3572
- mmu-mir-363
- mmu-mir-367
- mmu-mir-378a
- mmu-mir-383
- mmu-mir-3966
- mmu-mir-466f-4
- mmu-mir-484
- mmu-mir-488
- mmu-mir-5129
- mmu-mir-5617
- mmu-mir-5619
- mmu-mir-5623
- mmu-mir-5710
- mmu-mir-6236
- mmu-mir-6353
- mmu-mir-6356
- mmu-mir-6358
- mmu-mir-6377
- mmu-mir-6405
- mmu-mir-6413
- mmu-mir-6540
- mmu-mir-688
- mmu-mir-6898
- mmu-mir-6913
- mmu-mir-6916
- mmu-mir-6923
- mmu-mir-6928
- mmu-mir-6929
- mmu-mir-6930
- mmu-mir-6944
- mmu-mir-6948
- mmu-mir-6949
- mmu-mir-6967-2
- mmu-mir-6975
- mmu-mir-6986
- mmu-mir-6987
- mmu-mir-6990
- mmu-mir-7000
- mmu-mir-7002
- mmu-mir-7008
- mmu-mir-7017
- mmu-mir-7020
- mmu-mir-7038
- mmu-mir-7048
- mmu-mir-7061
- mmu-mir-707
- mmu-mir-7073
- mmu-mir-7089
- mmu-mir-721
- mmu-mir-7227
- mmu-mir-762
- mmu-mir-7650
- mmu-mir-7656
- mmu-mir-7658
- mmu-mir-7659
- mmu-mir-7674
- mmu-mir-7681
- mmu-mir-770
- mmu-mir-7b
- mmu-mir-8094
- mmu-mir-8107
- mmu-mir-8108
- mmu-mir-8109
- mmu-mir-8120
- mmu-mir-879
- mmu-mir-9-2
- mmu-mir-92a-2
- mmu-mir-935
